# RHOV GTPase cycle

Organism: Rattus norvegicus
Source: Reactome, Enrichment Map gene sets
Note: members projected from human orthologs

Genes (34):
- Iqgap1 (IQ motif containing GTPase activating protein 1)
- Sptbn1 (spectrin, beta, non-erythrocytic 1)
- Myo9a (myosin IXA)
- Zfp512b (zinc finger protein 512B)
- Pak6 (p21 (RAC1) activated kinase 6)
- Depdc1b (DEP domain containing 1B)
- Pak1 (p21 (RAC1) activated kinase 1)
- Git2 (GIT ArfGAP 2)
- Git1 (GIT ArfGAP 1)
- Cep97 (centrosomal protein 97)
- Pik3r1 (phosphoinositide-3-kinase regulatory subunit 1)
- Ccp110 (centriolar coiled-coil protein 110)
- Sptan1 (spectrin, alpha, non-erythrocytic 1)
- Wdr6 (WD repeat domain 6)
- Cltc (clathrin heavy chain)
- Arhgef7 (Rho guanine nucleotide exchange factor 7)
- Txnl1 (thioredoxin-like 1)
- Vangl1 (VANGL planar cell polarity protein 1)
- Epha2 (Eph receptor A2)
- Rhov (ras homolog family member V)
- Dst (dystonin)
- Arhgap12 (Rho GTPase activating protein 12)
- Nck1 (NCK adaptor protein 1)
- Sh3rf1 (SH3 domain containing ring finger 1)
- Peak1 (pseudopodium-enriched atypical kinase 1)
- Dlg5 (discs large MAGUK scaffold protein 5)
- Pard6b (par-6 family cell polarity regulator beta)
- Cdc42 (cell division cycle 42)
- Map3k11 (mitogen-activated protein kinase kinase kinase 11)
- Nck2 (NCK adaptor protein 2)
- Pak4 (p21 (RAC1) activated kinase 4)
- Pard6a (par-6 family cell polarity regulator alpha)
- Pak2 (p21 (RAC1) activated kinase 2)
- Tpm4 (tropomyosin 4)

Identifier: 10186929
